sorbitol-6-phosphatase activity
Escherichia coli K-12, Gene Ontology annotations

Catalysis of the reaction: D-glucitol 6-phosphate + H2O = D-glucitol + phosphate.

Identifier: GO:0050286
Parent terms: is a phosphatase activity
Aspect: molecular function
Evidence codes: IDA direct assay; IEA electronic annotation

Genes annotated directly (3):
- hxpA (hexitol phosphatase A): enables, IDA PMID:27941785; IEA
- hxpB (hexitol phosphatase B): enables, IDA PMID:27941785; IDA PMID:29743459; IEA
- ybiV (sugar phosphatase YbiV): enables, IDA PMID:29743459
